Gene set: L-lactate/malate dehydrogenase
Species: Homo sapiens
Database: Harmonizome dataset InterPro Predicted Protein Domain Annotations
Link: https://www.ebi.ac.uk/interpro/entry/IPR001557
Set type: protein domain
Association: protein-protein domain associations by sequence similarity to domain signatures
Measurement: association by computational motif search

Genes (8):
LDHB, LDHC, LDHA, MDH1, LDHAL6B, UEVLD, MDH2, LDHAL6A
